Gene list: ZNF462 human tf ARCHS4 coexpression
Species: Homo sapiens
Database: Enrichr library ARCHS4 TFs Coexp
Set type: genes whose expression correlates most with the named gene across public RNA-seq samples
Resource: http://amp.pharm.mssm.edu/archs4

Genes (299):
PRUNE2, HSPE1, SLITRK1, ARL3, NINL, YPEL1, ZFP42, PTPRS, RP3-403A15.5, CDON, USP44, RASAL2, MYH10, EPHA4, C6orf132, INPP5F, DNMT3A, SUMO2, PHACTR4, PHF21B, CCDC88A, CHD6, TCF7L1, KIF1B, PPP1R9A,
TTC28, ZBTB8B, BCL9, PCDHA10, CSRNP3, KIAA0408, TENM4, HUNK, PCDHB1, ARFGEF3, RSF1, TNRC6A, ZNF385B, HDAC2, KMT2A, VASH2, SETBP1, RIMKLB, IQCN, TERF1, ZNF8, NOL4L, MYT1, ZNF43, SDK2,
KIAA1958, LRRN1, PLEKHA5, RTF1, MSANTD3-TMEFF1, PBRM1, KNOP1, RFX3, HECTD2, PCDHB2, BMERB1, ZNF423, AFDN, FBN3, FARP1, CECR2, KALRN, TRIM24, ADGRL3, PHF14, GSTA4, ZNF714, IGF2BP1, SNRPD1, PXYLP1,
LARP7, PDGFA, APBB2, RIMS2, SIAH1, ACACA, TRIM36, ROBO2, ABI2, JAKMIP2, APELA, IPO5P1, ZNF626, KLHL7, NLGN4X, FAM124A, TMSB15B, PAFAH1B3, ANK3, MAP2, MAP1B, BEX3, ZNF445, ITSN1, MAGED4,
MLLT11, PSIP1, TTC3, ST8SIA2, DPYSL2, TRO, YLPM1, CBX1, AFG2A, NEDD4L, RNF150, PTPRD, KLHL23, PRDM14, RNFT2, IL17RD, PTCH1, SLC16A1, CACNA1B, NAV1, ZFP14, ALDH7A1, NREP, CHD7, LRRC49,
KDM5B, RBM25, FAM222B, ANKRD12, PCDHGB6, TDRD1, CD200, MKRN3, CYCSP35, DOP1B, FZD7, BPTF, KIAA1549, SRGAP1, PAK5, IGF1R, SHROOM2, SALL2, SUZ12P1, NKAIN1, ADD2, RCOR2, QSER1, CAMTA1, MYEF2,
ZNF674, DHX36, MARCKSL1, ARID1B, ZIC5, CACHD1, JARID2, TMSB15A, BTF3L4, RGS12, ZNF793, ZNF281, ATAT1, SEMA6A, DRAXIN, FAT3, MAGED4B, AGO1, CBX5, MAML3, ZNF536, AR, ACVR2A, L1TD1, TRIM71,
GPR173, ADAMTSL3, MRPL42, ARHGEF26, ATXN2, TCF4, SPON2, DPYSL5, ELAVL2, PLEKHG4B, KIF21A, KIDINS220, ENAH, ERVMER34-1, NCOR1, AKAP9, CEP41, TNRC6B, MTHFD2P1, RP11-486M3.3, ZNF286B, NAALADL2, BAZ2B, TUBB2B, RP11-382A20.3,
ZNF891, ZNF738, ESF1, POU2F1, TULP4, IFT81, SMARCC1, PGAP1, IFT22, VEZF1, TRIM2, SALL4, DPYSL3, BMPR1A, DOCK7, DPPA4, GABRB3, TJP1, TUBA1A, LINC02210, PIAS2, FZD3, ZNF397, UBN2, RP4-613B23.5,
SOX11, NASP, VRTN, SERF1B, CRMP1, MAGI1, BEX2, ILDR2, INTU, DIXDC1, HMGB3, PBX1, SOX4, SHOX, ZNF704, TAGLN3, SOX2, CXADR, MPDZ, BRD3, ZNF708, ZBTB20, CDH2, RND2, ZNF713,
NAV2, PDE9A, IGDCC3, ZNF320, CADM1, ARL10, GULP1, TMEFF1, POU3F4, PPFIA2, SRGAP3, DISP3, RPGRIP1L, ZNF382, USP49, VANGL2, EFR3B, ZC3H13, ZNF532, LIN28A, BICD1, STMN1, WNK2, ZDHHC15, FNBP1L,
HSBP1, RBFOX2, ZNF608, STOX2, ADGRL2, LRP6, PYGO1, GJC1, ZNF292, ARK2C, SKIDA1, ZNF844, AUTS2, MID1, ZNF431, ZNF814, NCAM1, ATRX, SOX21, ZNF649, RCN2, TET1, ADGRV1, CLASP1
